Organism: Drosophila melanogaster
Source: GTRD 18.06 (part 1 of 2)
Method: at least one ChIP-seq meta-cluster of the factor in the promoter, -1000 to +100 bp from the transcription start site

Bound genes (5319):
128up, 14-3-3epsilon, 14-3-3zeta, 140up, 5PtaseI, a10, a6, Aasdh, Aatf, Abca3, Abcd1, Abcd3, Abl, Abp1, abs, Acadvl, ACC, AcCoAS, Ace, Acf, Ack-like, Acn, ACOX1, acs, Acsl,
Acsx1R, Acsx2, Act42A, Act5C, Actbeta, Actn, Actn3, ACXD, Acyp2, Ada, Ada2b, Ada3, Adar, Adat1, Adck1, Adck5, ADD1, Adf1, Adgf-A, Adgf-A2, Adi1, AdipoR, Adk2, Adk3, Adsl,
Adss, Aduk, Ae2, Aef1, Afg3l2, aft, Afti, ago, AGO1, AGO2, AGO3, Agpat1, Agpat2, Agpat3, Agpat4, Agps, agt, Ahcy, AhcyL1, AIMP1, AIMP2, ais, Ak2, Ak6, Akap200,
akirin, Akr1B, Akt, AlaRS-m, Alas, alc, Ald1, Aldh-III, Aldh7A1, Alg1, Alg10, Alg13, Alg3, Alg9, Alh, alien, ALiX, AlkB, Alms1a, Alp1, Alp12, alph, alpha-Catr, alpha-Est1, alpha-Est10,
alpha-Man-Ia, alpha-Man-Ib, alpha-Man-IIa, alpha-Man-IIb, alphaSnap, alphaTub84B, alphaTub84D, Alr, alt, AMPdeam, Amph, AMPKalpha, amrt, Amt, ana1, ana2, ana3, angel, Ankle2, anne, anox, Anp, Ant2, AnxB11, AnxB9,
aos, Aos1, ap, AP-1gamma, AP-1sigma, AP-2alpha, AP-2sigma, Apc, aPKC, Apl, Aplip1, Apoltp, app, Appl, Aprt, Aps, apt, Apt1, Aptx, AQP, aralar1, Arc1, Arc42, Archease, Arf1,
ArfGAP1, ArfGAP3, Arfip, Arfrp1, Argk2, Argp, ArgRS, ArgRS-m, ari-1, ari-2, Arl1, Arl2, Arl4, Arl6IP1, arm, armi, Arms, Arp1, Arp10, Arp3, Arp5, Arpc1, Arpc3A, Arpc4, arr,
Art4, Art7, Arts, Arv1, arx, Asator, Asciz, asf1, ash1, ash2, Ask1, asl, AsnRS-m, asp, Asph, ASPP, AspRS, asrij, asRNA:CR42254, asRNA:CR42871, asRNA:CR43243, asRNA:CR43257, asRNA:CR43425, asRNA:CR43463, asRNA:CR43467,
asRNA:CR43470, asRNA:CR43481, asRNA:CR43629, asRNA:CR43730, asRNA:CR43786, asRNA:CR43833, asRNA:CR43916, asRNA:CR43933, asRNA:CR43957, asRNA:CR43964, asRNA:CR44019, asRNA:CR44029, asRNA:CR44031, asRNA:CR44053, asRNA:CR44107, asRNA:CR44114, asRNA:CR44168, asRNA:CR44169, asRNA:CR44291, asRNA:CR44367, asRNA:CR44368, asRNA:CR44375, asRNA:CR44429, asRNA:CR44724, asRNA:CR44793,
asRNA:CR44807, asRNA:CR44850, asRNA:CR44962, asRNA:CR44969, asRNA:CR44972, asRNA:CR44982, asRNA:CR44989, asRNA:CR44996, asRNA:CR45009, asRNA:CR45108, asRNA:CR45126, asRNA:CR45135, asRNA:CR45162, asRNA:CR45175, asRNA:CR45479, asRNA:CR45481, asRNA:CR45549, asRNA:CR45714, asRNA:CR45806, asRNA:CR45873, asRNA:CR45874, asRNA:CR45891, asRNA:CR45895, asRNA:CR45912, asRNA:CR45924,
asRNA:CR45925, asRNA:CR45929, asRNA:CR46005, asRNA:CR46029, asRNA:CR46048, asRNA:CR46070, asRNA:CR46082, asRNA:CR46093, asRNA:CR46097, asRNA:CR46262, asRNA:CR46263, ast, AstA-R1, Asx, Atac1, Atac3, Atat, Atet, Atf6, Atg1, Atg13, Atg16, Atg18b, Atg2, Atg3,
Atg5, Atg6, Atg8a, Atg9, atl, atms, atos, Atox1, ATP7, ATP8A, Atpalpha, ATPsynB, ATPsynbeta, ATPsynC, ATPsynCF6, ATPsynD, ATPsyndelta, ATPsynE, ATPsynF, ATPsyngamma, ATPsynO, Atx2, Atxn7, aurA, aus,
aux, ave, awd, Awh, Axn, Axs, Axud1, B4, B52, bab2, Bacc, baf, bai, Baldspot, ball, bam, Bap60, barc, bark, barr, baz, bbc, bbg, bbx, bc10,
BCAS2, Bcat, bcd, bchs, BckdhA, BCL7-like, bcn92, bdg, Bdp1, bdwf, be, BEAF-32, beag, beat-Ia, beat-IIIc, beg, bel, ben, Best1, Bet3, Bet5, beta'COP, beta-Man, beta-PheRS, beta4GalNAcTA,
beta4GalT7, betaCOP, betaGlu, betaNACtes5, betaTub56D, BG642312, Bgb, bi, bic, BicC, BicD, Bicra, Bin1, bin3, bisc, Blos2, Blos4, blot, blow, blp, blw, Bmcp, bmm, BNIP3, bnl,
boca, BOD1, boi, bol, bon, bonsai, Boot, bora, BORCS5, BORCS6, BORCS7, borr, botv, Br140, brat, Brca2, Brd8, Bre1, Brf, brk, brm, brn, Bro, bru2, Bruce,
brun, brv3, BRWD3, bs, bsd, bsf, Bsg, BTBD9, BtbVII, btd, BthD, Btk, btn, Btnd, btz, Bub1, BubR1, Buffy, bug, Bug22, BuGZ, bun, bves, bwa, Bx,
Bx42, by, bys, c(3)G, c11.1, c12.1, c12.2, C15, C3G, ca, Ca-alpha1D, cact, Cad87A, Cadps, Caf1-105, Caf1-180, Caf1-55, CAHbeta, CalpA, CalpB, CalpC, Calr, caly, Cam, CaMKII,
Camp, cana, CanB, Cap-G, Caper, Capr, caps, car, CASK, cathD, caz, Cbl, Cbs, cbt, Ccdc114, Ccdc85, Cchl, Ccm3, CCT1, CCT2, CCT3, CCT4, CCT5, CCT6, CCT7,
CCT8, CDase, Cdc14, Cdc16, Cdc27, Cdc42, Cdc6, Cdc7, Cdep, cdi, Cdk12, Cdk2, CDK2AP1, Cdk5, Cdk5alpha, Cdk9, cdm, Cds, ced-6, Cen, CenB1A, CenG1A, Cenp-C, Cep135, Cep164,
Cep97, Cerk, cert, cerv, Cftr, cg, CG10011, CG10026, CG10038, CG10053, CG10055, CG10068, CG10098, CG10151, CG10165, CG10171, CG10177, CG10194, CG10195, CG10209, CG10232, CG10254, CG10265, CG10274, CG10283,
CG10286, CG10324, CG10332, CG10333, CG10336, CG10338, CG10341, CG10347, CG10348, CG10353, CG10366, CG10383, CG10395, CG10405, CG10418, CG10428, CG10433, CG10444, CG10445, CG10462, CG10470, CG10512, CG10561, CG10565, CG10576,
CG10581, CG10584, CG10600, CG10602, CG10628, CG10631, CG10646, CG10669, CG10674, CG10731, CG10738, CG1074, CG10747, CG10764, CG10802, CG10804, CG10859, CG10863, CG10864, CG10866, CG10874, CG10898, CG10903, CG1092, CG10931,
CG10936, CG10947, CG10959, CG10962, CG11007, CG1103, CG11030, CG11035, CG11050, CG11052, CG11076, CG11095, CG11109, CG11110, CG11125, CG11134, CG1116, CG11178, CG11180, CG11200, CG11247, CG11263, CG11267, CG11279, CG11342,
CG11353, CG11357, CG11360, CG11362, CG11380, CG11396, CG11398, CG11409, CG11413, CG11414, CG11417, CG1142, CG11426, CG11444, CG11454, CG11456, CG1146, CG11474, CG11523, CG11563, CG11583, CG11586, CG11590, CG11593, CG11596,
CG11597, CG11601, CG11608, CG11617, CG11638, CG11658, CG11674, CG11686, CG11699, CG11714, CG1172, CG11723, CG11737, CG11756, CG11771, CG11777, CG11779, CG11788, CG11790, CG11791, CG11808, CG11811, CG11815, CG11837, CG11839,
CG11882, CG11883, CG11885, CG11902, CG11906, CG11920, CG11964, CG11970, CG11980, CG11983, CG12010, CG12054, CG12056, CG12065, CG12075, CG12081, CG12084, CG12093, CG12096, CG12099, CG12106, CG12107, CG12112, CG12118, CG12121,
CG12123, CG12128, CG12134, CG12159, CG12177, CG12182, CG12194, CG12213, CG12219, CG12236, CG12237, CG12253, CG1227, CG12279, CG12288, CG12290, CG12299, CG12325, CG12341, CG12343, CG12384, CG1239, CG12391, CG12395, CG12531,
CG12541, CG12567, CG12576, CG12594, CG12617, CG1265, CG12698, CG12702, CG12713, CG12728, CG12746, CG12766, CG12773, CG12818, CG12848, CG12849, CG12851, CG12863, CG12868, CG12877, CG12929, CG12935, CG12948, CG12974, CG12986,
CG12991, CG13005, CG13014, CG13032, CG13045, CG1307, CG13084, CG13085, CG13086, CG13088, CG13096, CG13123, CG13148, CG1316, CG13175, CG13177, CG13185, CG13192, CG13197, CG13204, CG13248, CG13272, CG13284, CG13293, CG13315,
CG13326, CG13334, CG13339, CG13344, CG13380, CG13392, CG13398, CG13430, CG1344, CG13484, CG13501, CG13531, CG1354, CG13551, CG13560, CG13585, CG13599, CG1360, CG13609, CG13623, CG13630, CG13631, CG13667, CG13671, CG13689,
CG13690, CG13692, CG13707, CG1371, CG13751, CG13766, CG13771, CG13784, CG13806, CG13876, CG13887, CG13893, CG13896, CG13901, CG13912, CG13917, CG13921, CG13928, CG13949, CG13955, CG13970, CG13994, CG14036, CG14074, CG14085,
CG14100, CG14102, CG14104, CG14130, CG14135, CG1416, CG1418, CG14186, CG14196, CG14200, CG14207, CG14210, CG14220, CG14223, CG14244, CG14252, CG14253, CG14275, CG14285, CG14286, CG14292, CG14304, CG14309, CG14312, CG14314,
CG14321, CG14322, CG14326, CG14339, CG14341, CG14352, CG14397, CG14406, CG14408, CG14411, CG14414, CG14434, CG14435, CG14440, CG14441, CG14464, CG14478, CG14480, CG14543, CG14545, CG14561, CG14610, CG14613, CG14618, CG14621,
CG14629, CG14635, CG14641, CG14645, CG14646, CG14647, CG14650, CG14657, CG14671, CG14683, CG14693, CG14696, CG14710, CG14711, CG14757, CG14762, CG14764, CG14795, CG14803, CG14805, CG14810, CG14817, CG1486, CG14860, CG14864,
CG14879, CG14881, CG14883, CG14893, CG14903, CG14907, CG1492, CG14947, CG14965, CG14968, CG14969, CG14971, CG14982, CG14985, CG14990, CG15019, CG15025, CG15093, CG15111, CG15117, CG15118, CG15120, CG1513, CG15160, CG15211,
CG15213, CG15237, CG15279, CG1529, CG15308, CG1532, CG15356, CG15362, CG15365, CG15375, CG15386, CG15390, CG15414, CG1542, CG15432, CG15435, CG1544, CG15443, CG15445, CG15456, CG15465, CG15484, CG15514, CG15517, CG15528,
CG15533, CG15535, CG15536, CG15544, CG15561, CG15601, CG15653, CG15701, CG15706, CG1571, CG15715, CG15717, CG15739, CG15742, CG15747, CG15784, CG15814, CG15861, CG15877, CG15891, CG15908, CG15916, CG15923, CG15930, CG1598,
CG1603, CG1607, CG1620, CG1628, CG1632, CG1636, CG1637, CG1640, CG1648, CG1663, CG16711, CG16717, CG1677, CG16787, CG16812, CG16865, CG16868, CG16888, CG16890, CG16896, CG16903, CG16935, CG16953, CG16956, CG16972,
CG16986, CG17002, CG17019, CG1703, CG17059, CG17065, CG17068, CG17110, CG17127, CG17141, CG17186, CG17187, CG17202, CG17207, CG17219, CG17224, CG17249, CG17261, CG17264, CG17271, CG17272, CG17292, CG17327, CG17328, CG17343,
CG1737, CG17378, CG17486, CG17490, CG17493, CG1750, CG17508, CG17528, CG17544, CG17574, CG17612, CG17625, CG17646, CG17652, CG17658, CG17660, CG17681, CG17683, CG17721, CG17734, CG17746, CG17754, CG17806, CG17816, CG17834,
CG17841, CG17855, CG17883, CG17896, CG17919, CG17928, CG18004, CG18011, CG18048, CG18081, CG18094, CG1812, CG18262, CG18278, CG18343, CG1835, CG18418, CG18508, CG18528, CG18599, CG18659, CG18661, CG18749, CG18766, CG18809,
CG1896, CG1907, CG1910, CG1943, CG1951, CG1998, CG2003, CG2006, CG2017, CG2059, CG2082, CG2116, CG2124, CG2162, CG2186, CG2211, CG2217, CG2218, CG2224, CG2225, CG2246, CG2247, CG2258, CG2260, CG2310,
CG2321, CG2493, CG2519, CG2608, CG2614, CG2617, CG2656, CG2685, CG2691, CG2694, CG2701, CG2747, CG2765, CG2790, CG2794, CG2811, CG2812, CG2818, CG2852, CG2865, CG2875, CG2887, CG2906, CG2921, CG2924,
CG2926, CG2931, CG2972, CG2991, CG2993, CG30001, CG30015, CG30020, CG30022, CG30059, CG3009, CG30091, CG30096, CG30099, CG30100, CG30105, CG30120, CG30122, CG30156, CG30158, CG30159, CG30183, CG3021, CG30289, CG30291,
CG30344, CG30349, CG3036, CG30377, CG30379, CG3038, CG30380, CG30389, CG3040, CG30414, CG30428, CG30466, CG30467, CG30472, CG30484, CG30496, CG3061, CG3085, CG31021, CG31036, CG31038, CG3104, CG31041, CG31064, CG31075,
CG31100, CG31109, CG31125, CG31126, CG31141, CG31145, CG31195, CG31211, CG31220, CG31223, CG31229, CG31249, CG31278, CG31279, CG31287, CG31301, CG31342, CG31344, CG31365, CG31388, CG31441, CG31457, CG31460, CG3149, CG31493,
CG31510, CG31516, CG31522, CG31523, CG31626, CG3163, CG31633, CG31637, CG3165, CG31650, CG31688, CG31689, CG31705, CG31715, CG31729, CG31743, CG31751, CG31759, CG3176, CG31776, CG31793, CG31798, CG31800, CG31810, CG31886,
CG31898, CG31915, CG31928, CG31955, CG31957, CG31974, CG3198, CG31998, CG32017, CG32022, CG32061, CG32066, CG32069, CG32075, CG32091, CG32100, CG32104, CG32107, CG32112, CG32147, CG32176, CG32195, CG32196, CG32202, CG32221,
CG3223, CG32243, CG3225, CG3226, CG32262, CG32263, CG32264, CG32267, CG32278, CG32280, CG32281, CG32301, CG32313, CG32369, CG32409, CG32425, CG32428, CG32436, CG32452, CG32473, CG32483, CG32485, CG32486, CG32500, CG3253,
CG32533, CG32536, CG32537, CG32547, CG32554, CG32573, CG32576, CG32579, CG32638, CG32647, CG32679, CG32700, CG32708, CG32767, CG3277, CG32772, CG32795, CG32808, CG3281, CG32812, CG32814, CG32832, CG32856, CG3294, CG32982,
CG33017, CG3308, CG33080, CG3309, CG33095, CG33096, CG33111, CG33116, CG33144, CG33155, CG33158, CG33169, CG33170, CG33172, CG33177, CG33203, CG33217, CG33228, CG33229, CG33272, CG33331, CG33332, CG3337, CG33453, CG33465,
CG33493, CG33494, CG3356, CG3358, CG33626, CG33632, CG33635, CG33672, CG33679, CG33695, CG33722, CG33774, CG33792, CG3386, CG33932, CG33941, CG33947, CG33958, CG33964, CG33969, CG33981, CG33995, CG34001, CG34005, CG34012,
CG34021, CG34033, CG34054, CG3407, CG3408, CG34132, CG34133, CG34149, CG34150, CG34159, CG34163, CG34164, CG34179, CG34195, CG34199, CG3420, CG34200, CG34203, CG34213, CG34231, CG34253, CG34288, CG34290, CG34308, CG34310,
CG34313, CG34315, CG3434, CG34345, CG34347, CG34355, CG34376, CG34396, CG34404, CG34408, CG34447, CG34459, CG3500, CG3505, CG3511, CG3520, CG3548, CG3552, CG3556, CG3589, CG3594, CG3603, CG3609, CG3618, CG3625,
CG3626, CG3631, CG3632, CG3638, CG3651, CG3652, CG3655, CG3662, CG3663, CG3698, CG3703, CG3704, CG3726, CG3732, CG3735, CG3748, CG3764, CG3770, CG3776, CG3788, CG3803, CG3808, CG3815, CG3847, CG3860,
CG3862, CG3894, CG3902, CG3918, CG3919, CG40045, CG40191, CG4022, CG40228, CG4036, CG4042, CG4049, CG4069, CG4074, CG4080, CG4098, CG41128, CG4119, CG4174, CG4186, CG4199, CG42232, CG42238, CG42239, CG42245,
CG42258, CG42260, CG42268, CG42271, CG4230, CG42306, CG42324, CG42327, CG42331, CG42336, CG42340, CG42353, CG42365, CG42371, CG42372, CG42379, CG4238, CG42380, CG42381, CG42394, CG42404, CG42445, CG42495, CG42496, CG42497,
CG42512, CG42516, CG42526, CG42535, CG42536, CG42553, CG42554, CG42568, CG4259, CG42613, CG42637, CG42663, CG42671, CG42673, CG42674, CG42680, CG4269, CG42699, CG42700, CG42714, CG42724, CG42740, CG42747, CG4278, CG42784,
CG42788, CG42806, CG42810, CG42813, CG4282, CG42837, CG4287, CG4293, CG4294, CG4297, CG43062, CG43072, CG43102, CG43124, CG4313, CG43155, CG43163, CG4318, CG43190, CG43191, CG43229, CG43232, CG43293, CG43317, CG4332,
CG43322, CG43346, CG43367, CG4338, CG4360, CG4364, CG43658, CG43736, CG43737, CG43739, CG43783, CG43844, CG43850, CG43867, CG43886, CG43954, CG44000, CG44001, CG44002, CG4404, CG44088, CG44194, CG4424, CG44242, CG44249,
CG44286, CG44303, CG44325, CG4440, CG4476, CG44774, CG44838, CG4497, CG4502, CG45069, CG45084, CG45085, CG45086, CG45088, CG45092, CG45101, CG4511, CG45218, CG45263, CG45544, CG4565, CG4570, CG4572, CG4596, CG4598,
CG4610, CG4611, CG4612, CG4615, CG4622, CG4627, CG4630, CG46303, CG46309, CG46310, CG46311, CG46312, CG4646, CG4676, CG4678, CG4679, CG4686, CG4733, CG4743, CG4751, CG4768, CG4789, CG4806, CG4820, CG4822,
CG4853, CG4854, CG4860, CG4882, CG4884, CG4887, CG4896, CG4927, CG4935, CG4949, CG4951, CG4968, CG4970, CG4972, CG4975, CG4984, CG5004, CG5021, CG5026, CG5033, CG5043, CG5056, CG5065, CG5068, CG5080,
CG5087, CG5104, CG5112, CG5114, CG5131, CG5149, CG5174, CG5180, CG5181, CG5196, CG5199, CG5214, CG5235, CG5262, CG5273, CG5274, CG5276, CG5281, CG5290, CG5292, CG5323, CG5327, CG5339, CG5355, CG5359,
CG5377, CG5382, CG5390, CG5439, CG5445, CG5455, CG5466, CG5478, CG5500, CG5504, CG5510, CG5515, CG5516, CG5532, CG5541, CG5555, CG5567, CG5592, CG5653, CG5664, CG5674, CG5676, CG5715, CG5721, CG5726,
CG5758, CG5767, CG5776, CG5787, CG5793, CG5800, CG5805, CG5823, CG5828, CG5835, CG5854, CG5877, CG5880, CG5885, CG5886, CG5913, CG5916, CG5921, CG5934, CG5946, CG5973, CG5989, CG6005, CG6006, CG6023,
CG6028, CG6040, CG6051, CG6066, CG6073, CG6094, CG6106, CG6126, CG6153, CG6154, CG6171, CG6178, CG6180, CG6191, CG6195, CG6204, CG6230, CG6236, CG6254, CG6282, CG6294, CG6299, CG6310, CG6321, CG6324,
CG6325, CG6329, CG6333, CG6340, CG6345, CG6409, CG6418, CG6420, CG6421, CG6425, CG6426, CG6428, CG6429, CG6443, CG6465, CG6470, CG6479, CG6511, CG6550, CG6565, CG6567, CG6574, CG6583, CG6592, CG6602,
CG6607, CG6621, CG6650, CG6656, CG6664, CG6678, CG6683, CG6685, CG6686, CG6693, CG6695, CG6700, CG6701, CG6707, CG6712, CG6724, CG6726, CG6729, CG6761, CG6766, CG6770, CG6785, CG6788, CG6791, CG6805,
CG6833, CG6843, CG6845, CG6847, CG6878, CG6885, CG6891, CG6923, CG6928, CG6959, CG6961, CG6966, CG6983, CG6984, CG7006, CG7011, CG7029, CG7044, CG7049, CG7065, CG7071, CG7083, CG7101, CG7110, CG7120,
CG7130, CG7133, CG7137, CG7139, CG7148, CG7149, CG7156, CG7168, CG7194, CG7208, CG7222, CG7227, CG7246, CG7272, CG7275, CG7289, CG7326, CG7332, CG7341, CG7369, CG7379, CG7394, CG7420, CG7430, CG7457,
CG7458, CG7460, CG7483, CG7492, CG7506, CG7509, CG7518, CG7523, CG7530, CG7536, CG7544, CG7546, CG7565, CG7582, CG7600, CG7611, CG7627, CG7639, CG7646, CG7655, CG7656, CG7668, CG7692, CG7694, CG7707,
CG7728, CG7730, CG7737, CG7739, CG7741, CG7744, CG7747, CG7785, CG7789, CG7824, CG7840, CG7849, CG7857, CG7872, CG7878, CG7879, CG7881, CG7900, CG7920, CG7943, CG7945, CG7950, CG7966, CG7974, CG7985,
CG7987, CG7990, CG7997, CG8001, CG8003, CG8004, CG8010, CG8026, CG8031, CG8034, CG8036, CG8046, CG8051, CG8064, CG8067, CG8079, CG8089, CG8093, CG8112, CG8132, CG8149, CG8159, CG8173, CG8176, CG8187,
CG8188, CG8191, CG8195, CG8204, CG8230, CG8237, CG8243, CG8249, CG8281, CG8289, CG8292, CG8298, CG8306, CG8314, CG8321, CG8326, CG8366, CG8388, CG8389, CG8399, CG8414, CG8441, CG8461, CG8468, CG8478,
CG8490, CG8500, CG8516, CG8520, CG8526, CG8531, CG8569, CG8578, CG8611, CG8617, CG8620, CG8635, CG8642, CG8671, CG8675, CG8677, CG8679, CG8728, CG8745, CG8765, CG8777, CG8788, CG8818, CG8834, CG8837,
CG8839, CG8858, CG8861, CG8870, CG8891, CG8908, CG8915, CG8924, CG8927, CG8939, CG8944, CG8950, CG9004, CG9008, CG9018, CG9030, CG9044, CG9067, CG9084, CG9107, CG9132, CG9135, CG9150, CG9154, CG9171,
CG9175, CG9213, CG9240, CG9281, CG9286, CG9300, CG9302, CG9304, CG9328, CG9331, CG9344, CG9346, CG9380, CG9386, CG9391, CG9399, CG9406, CG9410, CG9436, CG9467, CG9471, CG9515, CG9536, CG9577, CG9586,
CG9588, CG9590, CG9609, CG9626, CG9630, CG9636, CG9641, CG9643, CG9663, CG9674, CG9706, CG9727, CG9775, CG9776, CG9784, CG9795, CG9801, CG9806, CG9837, CG9839, CG9853, CG9855, CG9875, CG9886, CG9902,
CG9915, CG9917, CG9919, CG9921, CG9922, CG9932, CG9933, CG9951, CG9967, CG9986, CG9988, Charon, chas, chb, Chc, Chchd2, Chchd3, Chd64, CheA56a, CheB42c, CheB93a, CheB93b, cher, Chi, chic,
chico, chif, chk, CHKov1, ChLD3, Chmp1, CHMP2B, chn, Chpf, Chrac-16, chrb, Cht2, Cht8, ci, Ciao1, cib, cic, cindr, Cip4, Cipc, Cirl, Cisd2, ck, Cka, CkIalpha,
CkIIalpha, CkIIalpha-i3, CkIIbeta, ckn, Cks30A, Cks85A, Claspin, Clbn, ClC-b, ClC-c, Clic, CLIP-190, Cln7, ClpP, CLS, clu, cmb, cmet, Cmpk, Cmtr1, cN-IIIB, Cnb, cnc, cni, cnn,
cno, Cnot4, Cnx99A, Cog1, Col4a1, colt, comm2, comt, cona, Cont, conv, Coop, Coprox, Coq2, Coq4, Coq5, Coq6, Coq9, cora, CoRest, Corin, coro, corolla, cort, Cortactin,
corto, cos, Cox11, COX4L, COX5A, COX5B, COX6B, COX7A, COX7AL2, COX7C, COX8, Cp110, Cp190, cpa, cpb, cpo, Cpr, Cpr62Ba, Cpsf160, Cpsf6, CPT2, CR18166, CR18217, CR31032, CR33221,
CR33222, CR33318, CR33319, CR42875, CR43142, CR43158, CR43240, CR43361, CR43670, CR45716, crb, crc, CrebA, CrebB, CREG, Creld, crim, Crk, crm, CRMP, crok, CROT, crp, crq, Crtc,
CSN3, CSN5, CSN6, CSN7, CSN8, Csp, CstF50, csw, ct, CtBP, CTCF, Ctf4, Ctl2, ctp, ctrip, CtsB, CtsF, CtsL1, CtsL4, Cubn2, cue, cuff, Cul1, Cul2, Cul4,
Cul5, cup, cv-2, cv-d, cwo, cyc, CycA, CycB, CycB3, CycC, CycD, CycE, CycG, CycH, CycJ, CycK, Cyfip, CYLD, Cyp1, Cyp12b2, cyp33, Cyp40, Cyp4e2, Cyp6a16, Cyp6a20,
Cyp6a8, Cyp6a9, Cyp6v1, Cypl, cyr, CysRS, cyst, Cyt-b5, Cyt-b5-r, Cyt-c-p, D1, D19B, da, DAAM, Dab, dachs, daed, dah, dally, dao, dap, Dap160, daw, Daxx, Dbp21E2,
dco, Dcps, Dcr-2, DCTN3-p24, DCTN4-p62, DCTN5-p25, Dd, Debcl, del, Den1, Der-1, Der-2, Dera, Desat1, Det, Df31, Dg, Dgat2, Dgkepsilon, dgo, dgt1, dgt2, Dh44, Dhc36C, Dhc64C,
dhd, Dhdds, Dhfr, Dhpr, Dhrs4, Dhx15, dia, Diap1, Diap2, Dic1, Diedel, Dif, dikar, Dim1, Dip-B, Dip-C, DIP-epsilon, DIP2, Dis3, disco-r, disp, dj-1beta, Dlc90F, dlg1, Dlg5,
Dlic, Dlip2, Dlip3, Dlish, Dll, dlp, dmGlut, dmpd, dmrt93B, dmt, Dmtn, DnaJ-1, DnaJ-60, DnaJ-H, dnc, dnr1, dnt, Doa, dob, dock, dod, Dok, Dolk, dop, dor,
Dora, Dp, Dp1, DPCoAC, Dph1, Dph2, Dph3, Dph4, Dpit47, Dpm3, DppIII, dpr14, dpr18, dpr2, dpr20, dpr6, Drat, dre4, Dref, Drep2, Drice, drk, drn, Dronc, drongo,
drosha, Drp1, drpr, Drsl1, Drsl6, Dscam1, Dsp1, dtn, Dtwd2, DUBAI, Duox, dup, Dus1, Dus2, Dus3, Dus4, dve, dwg, dx, Dyb, Dyrk2, Dyrk3, dysf, E(bx), E(Pc),
e(r), E(spl)mbeta-HLH, e(y)2b, e(y)3, E23, E2f1, ea, Eaf, Eaf6, eag, eas, Eato, Eb1, ebd1, ebi, ec, ecd, Echs1, eco, EcR, ECSIT, Ect3, Edc3, Edg84A, edl,
EDTP, eEF1alpha1, eEF1beta, eEF1gamma, eEF2, eEF5, Efa6, eff, Efr, eg, Egfr, egg, egh, egl, Eglp1, Eglp4, Egm, Eh, Ehbp1, eIF1, eIF2A, eIF2alpha, eIF2Bdelta, eIF2Bepsilon, eIF2Bgamma,
eIF3a, eIF3b, eIF3d1, eIF3f1, eIF3h, eIF3i, eIF3j, eIF3k, eIF3l, eIF4A, eIF4B, eIF4E1, eIF4E6, eIF4G2, eIF5, eIF5B, Eip63E, Eip75B, Eip78C, elB, elg1, EloB, EloC, Elp2, Elp4,
Elp6, Elys, ema, emb, emc, EMC10, EMC2B, EMC4, EMC5, EMC7, emei, EMRE, ena, enc, EndoA, EndoB, EndoGI, endos, Enoph, ens, Ent1, Ent2, Eo, Eogt, Epg5,
epsilonCOP, Ercc1, eRF3, Ero1L, ERp44, ERp60, esc, escl, Esyt2, Etfb, Ets21C, Ets96B, Ets97D, ex, exd, Exd2, Exn, Exo70, Exo84, exu, ey, f-cup, fab1, fabp, fal,
FAM21, Fam92, Fancd2, Fancl, Fancm, fand, Fas1, Fas2, Fatp1, Fatp3, fax, FBgn0003888, FBgn0010812, FBgn0014002, FBgn0015393, FBgn0022772, FBgn0025683, FBgn0025687, FBgn0026370, FBgn0027885, FBgn0028974, FBgn0029082, FBgn0030170, FBgn0031821, FBgn0032361,
FBgn0033075, FBgn0033356, FBgn0033465, FBgn0035707, FBgn0035987, FBgn0036125, FBgn0036998, FBgn0037010, FBgn0037636, FBgn0038035, FBgn0038341, FBgn0038421, FBgn0039177, FBgn0039450, FBgn0039959, FBgn0044510, FBgn0050497, FBgn0053199, FBgn0058178, FBgn0082953, FBgn0086047, FBgn0086082, FBgn0259195, FBgn0259234, FBgn0259700,
FBgn0259704, FBgn0259705, FBgn0259979, FBgn0260388, FBgn0260441, FBgn0261014, FBgn0261353, FBgn0261381, FBgn0262511, FBgn0263039, FBgn0263740, FBgn0263755, FBgn0264740, FBgn0264741, FBgn0264751, FBgn0265193, FBgn0265434, FBgn0266441, FBgn0266452, FBgn0266526, FBgn0267727, FBgn0267912, FBgn0285962, Fbl6, fbp,
Fbxl4, FBXO11, Fcp1, Fdh, fdl, Fdx1, FeCH, Fem-1, feo, FER, Fer1HCH, Fer2LCH, Fer3, Fgop2, Fhos, Fib, Fic, Fie, Fign, Fim, fipi, Fis1, Fit2, Fitm, Fkbp12,
Fkbp14, Fkbp39, Fkbp59, fl(2)d, Flacc, Flad1, FLASH, flfl, fliI, fln, flw, Fmo-2, Fmr1, fng, fog, foi, for, form3, FoxK, foxo, fray, frc, FRG1, frj, Frl,
frtz, fry, fs(1)h, fs(1)N, fs(1)Yb, fs(2)ltoPP43, fsd, Fsn, ftz-f1, Fuca, FucT6, FucTB, Fur1, fwd, fy, fz, fz2, fzr, fzy, g, G9a, Gabat, GABPI, Gadd45, Gale

Factor: l(3)mbt (lethal (3) malignant brain tumor)
